Disease: dentin dysplasia type II
Species: Homo sapiens
Database: GenCC gene-disease validity submissions
Identifier: MONDO:0007437

Genes (1):
- DSPP (dentin sialophosphoprotein): supportive (autosomal dominant, Orphanet)
